Compound: PMID30185082-Compound-55
Species: Homo sapiens
Database: Probes & Drugs

Targets (6):
- HTR2A (5-hydroxytryptamine receptor 2A): biochemical pActivity 6.5
- SIGMAR1 (sigma receptor chaperone 1): biochemical pActivity 4.0
- SLC6A2 (solute carrier family 6 member 2): biochemical pActivity 6.75
- SLC6A3 (solute carrier family 6 member 3): biochemical pActivity 5.58
- SLC6A4 (solute carrier family 6 member 4): biochemical pActivity 6.8
- TMEM97 (transmembrane protein 97): biochemical pActivity 8.22
